Organism: Homo sapiens
Source: Harmonizome dataset Pathway Commons Protein-Protein Interactions
Set type: interacting protein
Association: protein-protein associations from low-throughput or high-throughput protein-protein interaction data
Measurement: association by data aggregation

Genes (17):
- AARSD1 (alanyl-tRNA synthetase domain containing 1)
- NUDC (nuclear distribution C, dynein complex regulator)
- STIP1 (stress induced phosphoprotein 1)
- NUDCD2 (NudC domain containing 2)
- PRMT7 (protein arginine methyltransferase 7)
- SGTA (small glutamine rich tetratricopeptide repeat co-chaperone alpha)
- H3C2 (H3 clustered histone 2)
- NUDCD3 (NudC domain containing 3)
- BRCA1 (BRCA1 DNA repair associated)
- ZDHHC17 (zDHHC palmitoyltransferase 17)
- H2AC20 (H2A clustered histone 20)
- UNC45B (unc-45 myosin chaperone B)
- BAG6 (BAG cochaperone 6)
- FKBP5 (FKBP prolyl isomerase 5)
- STUB1 (STIP1 homology and U-box containing protein 1)
- SP1 (Sp1 transcription factor)
- H1-1 (H1.1 linker histone, cluster member)

Set: CTCFL
CCCTC-binding factor (zinc finger protein)-like. CCCTC-binding factor (CTCF), an 11-zinc-finger factor involved in gene regulation, utilizes different zinc fingers to bind varying DNA target sites. CTCF forms methylation-sensitive insulators that regulate X-chromosome inactivation. This gene is a paralog of CTCF and appears to be expressed primarily in the cytoplasm of spermatocytes, unlike CTCF which is expressed primarily in the nucleus of somatic cells. CTCF and the protein encoded by this gene are normally expressed in a mutually exclusive pattern that correlates with resetting of methylation marks during male germ cell differentiation. Multiple alternatively spliced transcript variants encoding different isoforms have been found for this gene. [provided by RefSeq, Jun 2012] (NCBI Entrez Gene Database, 140690)
Link: http://www.ncbi.nlm.nih.gov/gene/140690
